Organism: Homo sapiens
Source: miEAA, miRBase Seed family mature

microRNAs (1):
- hsa-miR-7160-3p

microRNA set: AGGGCCC
